Gene list: increased urine osmolality
Species: Mus musculus (genes given as human orthologs)
Database: Harmonizome dataset MPO Gene-Phenotype Associations
Description: increase in the amount of ions in the urine compared to the normal state (Mammalian Phenotype Ontology, MP_0008055)
Link: http://www.informatics.jax.org/searches/Phat.cgi?id=MP:0008055
Set type: phenotype
Association: gene-phenotype associations from phenotyping studies of knockout mice
Measurement: association by various assays depending on phenotype

Genes (8):
AGTR1, CLTRN, CYP11B1, FERMT1, MAS1, MMP17, SLC12A1, SLC26A7
